hsa-miR-532-3p
Homo sapiens, Harmonizome dataset TargetScan Predicted Conserved microRNA Targets

Link: http://www.targetscan.org/cgi-bin/targetscan/vert_70/targetscan.cgi?mirg=hsa-miR-532-3p
Set type: microRNA
Association: target gene-microRNA associations predicted using conserved miRNA seed sequences
Measurement: association by computational motif search

Genes (284):
CYTH1, ZBTB42, KATNAL2, TSPOAP1, CCNP, SLC33A1, HMGA2, HNRNPH3, DTX4, HLA-DOA, CBX1, PISD, TEAD3, DDOST, PAFAH1B2, TFR2, PTGER3, RAB9A, AEBP2, POLR2H, BET1, ERN1, SYDE1, NPTN, NEDD8,
PHC1, ATP2B1, CLMP, PRDM16, EXO5, PDPN, ARL6IP1, FAM110D, TMEM101, CALM3, GLP1R, EIF4G3, BBC3, GSG1L, TBC1D12, PTPRT, MTCL2, C2orf68, ZNF514, RAB3B, NFASC, PPP1R2, FJX1, HECTD1, CSF3,
MED26, CHD3, ADGRL1, NSUN4, DYNLT5, UBE2O, FOXR2, GPRC5A, MMP16, TRHDE, UBE2D3, FOXO4, CELSR3, NXPH3, SLC2A4, SKIDA1, KTI12, GDF6, MYSM1, WDFY3, HDAC7, PI4KB, CYB561D1, IPCEF1, NMT2,
PPM1L, TENT4B, STMN4, EFNB1, CNBP, RANBP10, CHRDL1, KCTD7, SPARC, CTIF, PRR3, FOXJ3, GAB4, NIPBL, PDE4D, OTUD7B, CYRIA, LBH, ATXN10, TEX13B, ETS1, TMED10, FOXP1, TADA1, TMEM252,
CAPN6, TBL2, PRTG, GLG1, ZNF592, MSRB3, AMBRA1, SMARCD1, ZNF524, PTP4A1, NICN1, NRXN2, UBL3, NDC1, VPS4A, ADAM19, TAF15, LETMD1, EPB41L5, TLK2, COL1A1, SF3B3, EIF4B, RBMXL2, OSBPL6,
MYB, PAX8, PALD1, ZEB1, UBE2E1, GNL1, LPCAT3, GRHL2, SEMA6C, TET3, PDE7A, PRCD, MTCH2, TMEM178B, MGST2, RNF123, UBTF, ZNF740, C6orf132, GID4, PAN2, PIP5K1A, NEFM, CYP26B1, ILRUN,
DYNLL2, ZNF48, CPD, TOM1, SUPT4H1, OTUD5, WAC, ADIPOR2, DMTF1, PINK1, ZFHX2, LMO4, DES, ETNK2, ZIC4, UST, UBE2Z, INPP5A, CADM3, TSC22D4, MYCL, SRRM2, CALCR, ATP8A2, CNGB1,
UNC5D, CBL, RASAL2, PRKCG, FXR2, SRGAP3, LOC100507462, HOXB9, GRB7, ITSN1, HAS3, TNPO2, WDR82, IQSEC2, PRKACA, RASGEF1A, HOXC10, ZNF687, PEX5, PPFIA3, PAPPA, AGO1, RND2, TBC1D22B, ARL3,
PRKCA, MAP2K4, FGF1, GDI1, TAT, KPNA6, SFN, PIM1, CD44, VANGL2, CDK16, LRRC55, SYNM, DEPDC5, TNPO3, TPM3, BMERB1, UPF1, DPYSL3, ENAH, RUSF1, ZFP91, ELAVL3, NPAS4, QKI,
BTRC, POM121C, SREBF2, PLP1, ZDHHC8, PICK1, POM121, FBXL19, CC2D1B, TRIM63, TP53INP1, BSN, GIGYF2, PPP1R16B, ANGEL1, ALAD, GGA2, PADI1, B4GALT5, GFRA1, DNAJB2, TEAD1, AP4E1, COL4A4, PGP,
DSEL, CREB5, ASH1L, PIANP, SCN3B, CRISPLD2, GOSR1, AFF2, TRPS1, RAPGEFL1, VPS53, ONECUT2, HNRNPU, USF3, ADARB1, CUX1, U2SURP, NFIB, PTGIS, TNRC6B, NDOR1, FBXO41, IGF2BP1, PARVA, SHANK3,
LRRC14, RIMBP2, ANKRD52, TENM4, NFIX, GATAD2B, NEXMIF, MXD4, HPCAL4
